Organism: Mus musculus
Source: Mouse Genome Informatics, Mammalian Phenotype annotations of single-gene genotypes

Genes whose perturbation gives this phenotype (7):
- Zic2 (zinc finger protein of the cerebellum 2): Zic2<Ku>/Zic2<Ku> PMID:18617531
- Dhx9 (DExH-box helicase 9): Dhx9<tm1Ehl>/Dhx9<tm1Ehl> PMID:9811865
- Htt (huntingtin): Htt<tm1Mem>/Htt<tm1Mem> PMID:7618107
- Ugcg (UDP-glucose ceramide glucosyltransferase): Ugcg<tm1Rlp>/Ugcg<tm1Rlp> PMID:10430909
- Vps41 (VPS41 HOPS complex subunit): Vps41<tm1.1Ywd>/Vps41<tm1.1Ywd> PMID:22698281
- Chd8 (chromodomain helicase DNA binding protein 8): Chd8<tm1Kei>/Chd8<tm1Kei> PMID:15367660
- Hnf4a (hepatic nuclear factor 4, alpha): Hnf4a<tm1Dnl>/Hnf4a<tm1Dnl> PMID:7958910

Phenotype: increased ectoderm apoptosis
increase in the number of ectoderm cells undergoing programmed cell death during development
Identifier: MP:0003895
Parent terms: is a abnormal ectoderm development; is a increased embryonic tissue cell apoptosis
